# positive regulation of inositol trisphosphate biosynthetic process (GO:0032962)

Organism: Mus musculus
Source: miEAA, GO Annotations indirect mature

microRNAs (9):
- mmu-miR-1192
- mmu-miR-124-3p
- mmu-miR-19b-3p
- mmu-miR-30e-5p
- mmu-miR-320-3p
- mmu-miR-340-5p
- mmu-miR-495-3p
- mmu-miR-503-5p
- mmu-miR-758-3p
